microRNA set: NUBP1
Species: Homo sapiens
Database: miEAA, NPInter mature

microRNAs (20):
- hsa-miR-338-3p
- hsa-miR-543
- hsa-miR-93-3p
- hsa-miR-874-3p
- hsa-miR-133b
- hsa-miR-429
- hsa-miR-106b-3p
- hsa-miR-186-3p
- hsa-miR-365a-3p
- hsa-miR-200b-5p
- hsa-miR-526b-3p
- hsa-miR-519d-3p
- hsa-miR-615-3p
- hsa-miR-1909-3p
- hsa-miR-365b-3p
- hsa-miR-133a-3p
- hsa-miR-200c-3p
- hsa-miR-106a-3p
- hsa-miR-20b-3p
- hsa-miR-330-3p
